Organism: Homo sapiens
Source: MSigDB 2026.2.Hs, GO biological process

Members (118):
- BCKDK (branched chain keto acid dehydrogenase kinase)
- HOGA1 (4-hydroxy-2-oxoglutarate aldolase 1)
- SHMT2 (serine hydroxymethyltransferase 2)
- BCKDHA (branched chain keto acid dehydrogenase E1 subunit alpha)
- ENSG00000274276
- NOS1 (nitric oxide synthase 1)
- ETFA (electron transfer flavoprotein subunit alpha)
- HSD17B10 (hydroxysteroid 17-beta dehydrogenase 10)
- KYNU (kynureninase)
- BCAT1 (branched chain amino acid transaminase 1)
- ACMSD (aminocarboxymuconate semialdehyde decarboxylase)
- MTRR (5-methyltetrahydrofolate-homocysteine methyltransferase reductase)
- CDO1 (cysteine dioxygenase type 1)
- PYCR1 (pyrroline-5-carboxylate reductase 1)
- PYCR3 (pyrroline-5-carboxylate reductase 3)
- ABAT (4-aminobutyrate aminotransferase)
- HNF4A (hepatocyte nuclear factor 4 alpha)
- HPD (4-hydroxyphenylpyruvate dioxygenase)
- RIMKLA (ribosomal modification protein rimK like family member A)
- GOT1 (glutamic-oxaloacetic transaminase 1)
- GCDH (glutaryl-CoA dehydrogenase)
- BCAT2 (branched chain amino acid transaminase 2)
- AUH (AU RNA binding methylglutaconyl-CoA hydratase)
- AGXT2 (alanine--glyoxylate aminotransferase 2)
- UROC1 (urocanate hydratase 1)
- CRYM (crystallin mu)
- ECHDC2 (enoyl-CoA hydratase domain containing 2)
- BLMH (bleomycin hydrolase)
- MCCC1 (methylcrotonyl-CoA carboxylase subunit 1)
- AMDHD1 (amidohydrolase domain containing 1)
- OAT (ornithine aminotransferase)
- GCSH (glycine cleavage system protein H)
- GLUL (glutamate-ammonia ligase)
- GLDC (glycine decarboxylase)
- HGD (homogentisate 1,2-dioxygenase)
- ACAD8 (acyl-CoA dehydrogenase family member 8)
- BCKDHB (branched chain keto acid dehydrogenase E1 subunit beta)
- PAH (phenylalanine hydroxylase)
- ADSS2 (adenylosuccinate synthase 2)
- ALDH5A1 (aldehyde dehydrogenase 5 family member A1)
- CBS (cystathionine beta-synthase)
- CAD (carbamoyl-phosphate synthetase 2, aspartate transcarbamylase, and dihydroorotase)
- FAH (fumarylacetoacetate hydrolase)
- ACAT1 (acetyl-CoA acetyltransferase 1)
- GCAT (glycine C-acetyltransferase)
- GPT (glutamic--pyruvic transaminase)
- ALDH4A1 (aldehyde dehydrogenase 4 family member A1)
- HAL (histidine ammonia-lyase)
- TAT (tyrosine aminotransferase)
- IL4I1 (interleukin 4 induced 1)
- ETFB (electron transfer flavoprotein subunit beta)
- GLYAT (glycine-N-acyltransferase)
- MCCC2 (methylcrotonyl-CoA carboxylase subunit 2)
- HNMT (histamine N-methyltransferase)
- ENOSF1 (enolase superfamily member 1)
- ECHS1 (enoyl-CoA hydratase, short chain 1)
- AADAT (aminoadipate aminotransferase)
- ARHGAP11B (Rho GTPase activating protein 11B)
- NOS2 (nitric oxide synthase 2)
- AGXT (alanine--glyoxylate aminotransferase)
- AGMAT (agmatinase (putative))
- RIDA (reactive intermediate imine deaminase A)
- HAAO (3-hydroxyanthranilate 3,4-dioxygenase)
- HMGCL (3-hydroxy-3-methylglutaryl-CoA lyase)
- GSTZ1 (glutathione S-transferase zeta 1)
- PYCR2 (pyrroline-5-carboxylate reductase 2)
- DDAH1 (dimethylarginine dimethylaminohydrolase 1)
- ATP2B4 (ATPase plasma membrane Ca2+ transporting 4)
- TDO2 (tryptophan 2,3-dioxygenase)
- ACADSB (acyl-CoA dehydrogenase short/branched chain)
- CARNS1 (carnosine synthase 1)
- DLD (dihydrolipoamide dehydrogenase)
- HIBCH (3-hydroxyisobutyryl-CoA hydrolase)
- IVD (isovaleryl-CoA dehydrogenase)
- ASRGL1 (asparaginase and isoaspartyl peptidase 1)
- GLUD2 (glutamate dehydrogenase 2)
- AASS (aminoadipate-semialdehyde synthase)
- GLS2 (glutaminase 2)
- SDS (serine dehydratase)
- PIPOX (pipecolic acid and sarcosine oxidase)
- SLC25A21 (solute carrier family 25 member 21)
- DDO (D-aspartate oxidase)
- NOS3 (nitric oxide synthase 3)
- SDSL (serine dehydratase like)
- CRAT (carnitine O-acetyltransferase)
- HMGCLL1 (3-hydroxy-3-methylglutaryl-CoA lyase like 1)
- ALDH7A1 (aldehyde dehydrogenase 7 family member A1)
- MAT1A (methionine adenosyltransferase 1A)
- GAD1 (glutamate decarboxylase 1)
- PRODH (proline dehydrogenase 1)
- ARG1 (arginase 1)
- RIMKLB (ribosomal modification protein rimK like family member B)
- DBT (dihydrolipoamide branched chain transacylase E2)
- ALDH18A1 (aldehyde dehydrogenase 18 family member A1)
- GOT2 (glutamic-oxaloacetic transaminase 2)
- AFMID (arylformamidase)
- CSAD (cysteine sulfinic acid decarboxylase)
- ASS1 (argininosuccinate synthase 1)
- ALDH6A1 (aldehyde dehydrogenase 6 family member A1)
- GPT2 (glutamic--pyruvic transaminase 2)
- CARNMT1 (carnosine N-methyltransferase 1)
- OTC (ornithine transcarbamylase)
- IDO1 (indoleamine 2,3-dioxygenase 1)
- HDC (histidine decarboxylase)
- KMO (kynurenine 3-monooxygenase)
- DHTKD1 (dehydrogenase E1 and transketolase domain containing 1)
- PPM1K (protein phosphatase, Mg2+/Mn2+ dependent 1K)
- PRODH2 (proline dehydrogenase 2)
- DAO (D-amino acid oxidase)
- AMT (aminomethyltransferase)
- HYKK (hydroxylysine kinase)
- GLUD1 (glutamate dehydrogenase 1)
- HIBADH (3-hydroxyisobutyrate dehydrogenase)
- MIR21 (microRNA 21)
- GLS (glutaminase)
- IDO2 (indoleamine 2,3-dioxygenase 2)
- SLC25A44 (solute carrier family 25 member 44)
- SHMT1 (serine hydroxymethyltransferase 1)

Gene set: GOBP_AMINO_ACID_CATABOLIC_PROCESS
amino acid catabolic process
Exact source: GO:0009063
